18398820-table4
Homo sapiens, Harmonizome dataset GeneSigDB Published Gene Signatures

Study: PMID:18398820
Link: http://genesigdb.org/genesigdb/signaturedetail.jsp?signatureId=18398820-table4
Set type: PubMedID
Association: gene-PubMedID associations by PubMedID of publication reporting gene signature
Measurement: association by data aggregation

Genes (44):
RCOR1, GRHL1, TWF1, HOPX, RNF11, KRT17, DSC2, VPS4B, TAB2, ELF3, UBE2V2, UGP2, CCNG2, TTC9, LIG4, RWDD3, DSG2, FAM107B, IDI1, RAB27B, ELL2, CD46, SERPINB1, CAPN2, GLO1,
OTUB2, KLK10, DCK, PDCD10, SRSF5, LGALS3, ANXA1, MRPL19, MAL2, DLD, CLIP1, ADCYAP1R1, DSP, GALNT1, ITGB8, SASH1, MAST4, CWH43, ZMPSTE24
